regulation of cytoskeleton organization (GO:0051493)
Caenorhabditis elegans, WormEnrichr library GO Biological Process AutoRIF

Set type: genes linked to the term through PubMed papers that mention both

Genes (32):
- atn-1 (Alpha-actinin, sarcomeric)
- dbn-1 (DreBriN 1/DreBriN-like (where Drebrin is from Developmentally REgulated BRaIN protein) family homolog)
- dyn-1 (Dynamin)
- gpr-1 (G-protein regulator 1)
- kin-1 (cAMP-dependent protein kinase catalytic subunit)
- let-502 (Rho-associated protein kinase let-502)
- lig-4 (DNA ligase IV)
- lin-5 (Spindle apparatus protein lin-5)
- lmn-1 (Lamin-1)
- mlc-4 (Myosin regulatory light chain)
- mlc-5 (Myosin-2 essential light chain)
- mrck-1 (Serine/threonine-protein kinase mrck-1;non-specific serine/threonine protein kinase)
- nmy-2 (Myosin-11)
- nud-1 (Nuclear migration protein nudC)
- pak-1 (Serine/threonine-protein kinase pak-1)
- par-6 (Partitioning defective protein 6)
- pat-2 (Integrin alpha pat-2)
- pat-3 (Integrin beta pat-3)
- pkc-3 (Protein kinase C-like 3)
- pph-6 (Serine/threonine-protein phosphatase 6 catalytic subunit)
- rho-1 (Ras-like GTP-binding protein rhoA)
- saps-1 (Serine/threonine-protein phosphatase 6 regulatory subunit)
- sma-1 (Spectrin beta chain)
- spc-1 (Spectrin alpha chain)
- tln-1 (FERM domain-containing protein;I/LWEQ domain-containing protein;Talin central domain-containing protein)
- unc-15 (Paramyosin)
- unc-78 (Actin-interacting protein 1)
- unc-82 (Protein kinase domain-containing protein)
- vab-19 (ANK_REP_REGION domain-containing protein)
- zyg-1 (putative serine/threonine-protein kinase zyg-1)
- zyg-9 (Zygote defective protein 9)
- zyx-1 (Zyxin)
